Organism: Gallus gallus
Source: Gene Ontology annotations
Aspect: biological process
Evidence codes: IEA electronic annotation

Genes annotated directly (1):
- PDXP (pyridoxal phosphatase): involved in, IEA

GO term: vitamin B6 catabolic process
The chemical reactions and pathways resulting in the breakdown of any of the vitamin B6 compounds; pyridoxal, pyridoxamine and pyridoxine and the active form, pyridoxal phosphate.
Identifier: GO:0042820
Synonyms: vitamin B6 breakdown; vitamin B6 catabolism; vitamin B6 degradation
Parent terms: is a water-soluble vitamin catabolic process; is a vitamin B6 metabolic process; is a pyridine-containing compound catabolic process
Child terms with annotated genes: pyridoxal 5'-phosphate catabolic process (1)
